Organism: Homo sapiens
Source: KEA3, Cheng.PPI library
Content: binding partners compiled by Cheng and colleagues

Interacting proteins (8):
CC2D2A, GEMIN7, MARK2, C8orf33, WT1, STK4, MAP2K3, MARK1

Kinase: TAOK1 (TAO kinase 1)
